[2Fe-2S] cluster assembly
Xenopus tropicalis, Gene Ontology annotations

The incorporation of two iron atoms and two sulfur atoms into an iron-sulfur cluster.

Identifier: GO:0044571
Synonyms: 2Fe-2S cluster assembly
Parent terms: is a iron-sulfur cluster assembly
Aspect: biological process
Evidence codes: IBA biological aspect of ancestor; IEA electronic annotation; ISS sequence or structural similarity

Genes annotated directly (3):
- glrx3 (glutaredoxin 3): acts upstream of or within, ISS
- hscb (HscB mitochondrial iron-sulfur cluster co-chaperone): acts upstream of or within, IEA | involved in, IBA
- nfs1 (NFS1 cysteine desulfurase): acts upstream of or within, IEA
